Organism: Homo sapiens
Source: HGNC gene groups

Members (7):
ACKR2, ACKR5, ACKR4, ACKR3, PITPNM3, ACKR1, CCRL2

Gene group: Atypical chemokine receptors (ACKR)
References: PMID:21295066, PMID:24218476.
Identifier: HGNC group 1090
Parent terms: subgroup of Chemokine receptors
